negative regulation of cell adhesion
Mus musculus, miEAA, miRPathDB GO Biological process mature

microRNAs (1):
- mmu-miR-3086-3p
